Disease: autosomal recessive intellectual developmental disorder 72
Species: Homo sapiens
Database: Alliance of Genome Resources disease annotations
Description: An autosomal recessive intellectual developmental disorder that has material basis in homozygous mutation in the METTL5 gene on chromosome 2q31.
Identifier: DOID:0080765
Synonyms: autosomal recessive mental retardation 72; MRT72
Parent terms: is a autosomal recessive intellectual developmental disorder
Evidence codes: IAGP association of genotype and phenotype; IEA electronic annotation

Associated genes (1):
- METTL5 (methyltransferase 5, N6-adenosine): implicated via orthology, IEA based on mettl5 (Dre) | implicated, IAGP
